# L-Cysteinesulfinic acid

Organism: Homo sapiens
Source: DSigDB
Evidence: PubChem bioassay activity

Targets (1):
- EHMT2 (euchromatic histone lysine methyltransferase 2): Potency 15.8489 uM; Potency 21.1923 uM
